GO term: histone H4K20 trimethyltransferase activity
Species: Sus scrofa
Database: Gene Ontology annotations
Description: Catalysis of the reaction: L-lysyl(20)-[histone H4] + 3 S-adenosyl-L-methionine = 3 H+ + N(6),N(6),N(6)-trimethyl-L-lysyl(20)-[histone H4] + 3 S-adenosyl-L-homocysteine. This reaction is the addition of three methyl groups to the lysine residue at position 20 of the histone H4 protein, producing histone H4K20me3.
Identifier: GO:0140943
Synonyms: histone H4K20 trimethylase activity; histone H4K20 trimethylation; histone lysine N-trimethyltransferase activity (H4-K20 specific)
Parent terms: is a histone H4K20 methyltransferase activity
Aspect: molecular function
Evidence codes: IEA electronic annotation

Genes annotated directly (1):
- SMYD5 (SMYD family member 5): enables, IEA
